ZNF579 (zinc finger protein 579)
Homo sapiens, ChEA3, GTEx co-expression library

Content: the 300 genes whose expression follows the factor's most closely across GTEx samples

Co-expressed genes (300):
KCNJ11, MAPK12, MRLN, SLC29A2, OBSCN, VPS4A, MACROD1, ZNF865, SPTB, SCN1B, LRRC47, RAD23A, FHL3, TMEM233, JSRP1, E2F6, LINGO4, ENDOG, TMEM201, LBX1, SIX4, COQ8A, ASB12, SMTNL2, FEM1A,
KEAP1, RP9, UTP11, JPH1, PROB1, C22orf39, TIMM44, IP6K3, EYA4, ASB2, RPUSD4, RYR1, CACNG1, KLHL40, TRIM72, RAPSN, CKM, STK25, POPDC3, BIN1, ENO3, PYGO1, SLC22A5, ECPAS, UBFD1,
ANKRD39, TUBA8, SYPL2, UBE2D4, TRIM54, PITX3, PYGM, TRDN, EMC6, CDH15, STAC3, CAND2, TAF12-DT, USP13, ANKRD23, ASB8, TBCE, PRKAG3, ALPK3, KCNJ12, LINC01996, POLR3E, MTLN, KLHL41, PHKA1,
DDX19A, EEF1A2, MRPS18A, TRIM63, ZYG11B, TNNT1, SMIM26, MYO18B, MAFA, FXR2, MIR4458HG, MYOZ1, EGLN1, PGM1, RPP25L, CACNG6, ADSL, CHRNB1, RASA4B, PFKM, TMEM38A, TRIM52-AS1, MRPS17, RPP14, CMYA5,
UCP3, DCAF6, TMOD4, NFIC, PHKG1, RNF123, RTN2, ILRUN, ZSCAN21, FNDC5, HJV, TMEM161A, RSAD1, SH3BGR, C15orf61, PDCD2L, ZNF593, DUSP13B, KLHL30, GNPAT, TEAD4, RAI1-AS1, CDC37L1, SNHG21, CLIP1,
SNORD116-12, HEXIM2, KPNA1, BRF2, MYPN, LRRC2, NT5C1A, CCDC43, DPF3, ITIH6, CUL5, PCNT, IDI2, C19orf47, DEPTOR, SNORA31B, PACSIN3, MIR3936, UBE2QL1, KCNA7, PET117, SCHIP1, CAV3, BEST3, RAB12,
ATP2A1-AS1, UBAC1, PLPP7, P2RX6, TTN, CECR2, EPS15L1, CHRNA10, TNNI2, UBR3, MYOD1, LINC01372, MNAT1, ANK1, ZNF774, ASB16, ART1, RPL3L, NRG2, ZNF41, NIPSNAP2, SIRT4, PTGES3L, USP24, OPTN,
RASA4, ZNF784, SYNC, IFRD2, DUSP26, PLA2G15, TRPT1, ADSS1, CCDC127, PPP1R27, MYL1, ADCY9, UQCC6, ZNF181, MIR3936HG, USO1, CAP2, BTBD1, BOD1, TNNC2, PDE4DIP, TBX15, PSMB5, ABLIM2, CACNB1,
ASNSD1, MYL11, FASTKD5, FAM78B, AIMP2, PDK2, MYBPC2, TMEM11, SCN4A, SGCA, MRPL38, NEDD4, METTL22, DUSP29, ZNF32, ARIH2, TNNT3, KPNA3, SRRD, PRECSIT, PSMD3, MRPL58, TATDN1, SLC2A4, PGPEP1L,
PITX2, TADA2B, NRAP, PHTF2, XTBD1, CLTCL1, NDUFAF6, KLHL38, MKNK2, NDUFB11, TIGD5, RNFT1-DT, ADRM1, MRPS24, TMEM143, CASQ1, MYBPC1, EPM2A, ACTA1, CTDNEP1, MYO18A, ASB10, BCL2L13, POLR3GL, PDLIM3,
MRPL23-AS1, ZC3HC1, PRKCQ, GGT7, TNNI1, KANSL2, TRIM32, ATP2A1, ZNF460-AS1, CIPC, ACVR2B-AS1, SLC8A3, MYOT, LINC01563, VPS72, CCDC28B, POPDC1-AS1, ZNF106, GMPR, ABRA, SRPK3, LINC01003, THAP4, ATXN7L2, KAT14,
GYS1, PRKAB2, ATP5F1D, LINC01719, PTGES2, PCBD2, ANO5, ABCB6, CACNA2D1, SLN, OSBPL11, SIX2, MTERF3, SMIM20, KPNA4, TPM3, RGS9BP, KBTBD12, TCEA3, MAP2K7, MRPS18B, TIMM29, PLCD4, RPAP2, MRPL40
